Organism: Homo sapiens
Source: Harmonizome dataset GO Molecular Function Annotations 2015
Set type: molecular function

Genes (192):
A3GALT2, A4GALT, A4GNT, ABO, AGL, ALG1, ALG10, ALG10B, ALG11, ALG12, ALG13, ALG1L1P, ALG2, ALG3, ALG5, ALG6, ALG8, ALG9, B3GALNT1, B3GALNT2, B3GALT1, B3GALT2, B3GALT4, B3GALT5, B3GALT6,
B3GAT1, B3GAT2, B3GAT3, B3GNT1, B3GNT2, B3GNT3, B3GNT4, B3GNT5, B3GNT6, B3GNT7, B3GNT8, B3GNT9, B4GALNT1, B4GALNT2, B4GALNT3, B4GALNT4, B4GALT1, B4GALT2, B4GALT3, B4GALT4, B4GALT5, B4GALT6, B4GALT7, C1GALT1, C1GALT1C1,
CCDC126, CHPF, CHPF2, CHSY1, CHSY3, CLASP2, COLGALT1, COLGALT2, CSGALNACT1, CSGALNACT2, DAD1, DDOST, DPM1, DPM2, DPM3, DPY19L1, DPY19L2, DPY19L3, DPY19L4, EOGT, EXT1, EXT2, EXTL1, EXTL2, EXTL3,
FUT1, FUT2, FUT3, FUT4, FUT5, FUT6, FUT7, FUT8, FUT9, GALNT1, GALNT10, GALNT11, GALNT12, GALNT13, GALNT14, GALNT15, GALNT16, GALNT17, GALNT18, GALNT2, GALNT3, GALNT5, GALNT6, GALNT7, GALNT8,
GALNT9, GALNTL6, GBE1, GBGT1, GCNT1, GCNT2, GCNT3, GCNT4, GCNT7, GDPGP1, GLT6D1, GYG1, GYG2, GYS1, GYS2, HAS1, HAS2, HAS3, HYAL1, LALBA, LARGE1, LARGE2, LFNG, MFNG, MGAT1,
MGAT2, MGAT3, MGAT4A, MGAT4B, MGAT4C, MGAT4D, MGAT5, MGAT5B, MTAP, OGT, OSTC, PIGA, PIGB, PIGC, PIGH, PIGM, PIGP, PIGQ, PIGV, PIGZ, PLOD3, POFUT1, POFUT2, POFUT3, POFUT4,
POGLUT1, POMGNT1, POMGNT2, POMT1, POMT2, PYGB, PYGL, PYGM, RFNG, RPN1, RPN2, SDF2, STT3A, STT3B, TUSC3, TYMP, UGCG, UGGT1, UGGT2, UGT1A1, UGT1A10, UGT1A3, UGT1A4, UGT1A5, UGT1A6,
UGT1A7, UGT1A8, UGT1A9, UGT2A3, UGT2B10, UGT2B11, UGT2B15, UGT2B17, UGT2B28, UGT2B4, UGT2B7, UGT3A1, UGT3A2, UGT8, WDFY3, XYLT1, XYLT2

Set: transferase activity, transferring hexosyl groups
Catalysis of the transfer of a hexosyl group from one compound (donor) to another (acceptor). (Gene Ontology, GO_0016758)
Link: http://amigo.geneontology.org/amigo/term/GO:0016758
